telomere tethering at nuclear periphery
Drosophila melanogaster, Gene Ontology annotations

The process in which a telomere is maintained in a specific location at the nuclear periphery.

Identifier: GO:0034398
Parent terms: is a telomere localization
Aspect: biological process
Evidence codes: IBA biological aspect of ancestor

Genes annotated directly (3):
- Nup98-96 (Nucleoporin 98-96kD): involved in, IBA
- CG43711 (uncharacterized protein): involved in, IBA
- Nup160 (Nucleoporin 160kD): involved in, IBA
